Sarcoma Of Kidney
Homo sapiens, Harmonizome dataset DisGeNET Gene-Disease Associations

Link: https://www.disgenet.org/browser/0/1/0/C0346251
Set type: disease
Association: gene-disease associations curated from genetic association studies
Measurement: genetic association by data aggregation from genome-wide association and other genetic association studies

Genes (9):
- CIC (capicua transcriptional repressor)
- CREB3L1 (cAMP responsive element binding protein 3 like 1)
- DICER1 (dicer 1, ribonuclease III)
- DUX4 (double homeobox 4)
- EWSR1 (EWS RNA binding protein 1)
- NCOA2 (nuclear receptor coactivator 2)
- SS18 (SS18 subunit of BAF chromatin remodeling complex)
- SYT1 (synaptotagmin 1)
- TBX18 (T-box transcription factor 18)
